# vesicle fusion with Golgi apparatus

Organism: Candida dubliniensis CD36
Source: Gene Ontology annotations
Aspect: biological process
Evidence codes: IEA electronic annotation

The joining of the lipid bilayer membrane around a vesicle to the lipid bilayer membrane around the Golgi.

Genes annotated directly (1):
- USO1 (Uso1p): acts upstream of or within, IEA

Identifier: GO:0048280
Parent terms: is a vesicle fusion; is a Golgi organization; part of Golgi vesicle transport
